Regulator: TBX2 (T-box transcription factor 2)
Species: Homo sapiens
Database: RegNetwork

Targets (3):
- CDKN1A (cyclin dependent kinase inhibitor 1A)
- CDKN2A (cyclin dependent kinase inhibitor 2A)
- NKX2-5 (NK2 homeobox 5)
